folic acid binding
Bos taurus, Gene Ontology annotations

Binding to folic acid, pteroylglutamic acid. Folic acid is widely distributed as a member of the vitamin B complex and is essential for the synthesis of purine and pyrimidines.

Identifier: GO:0005542
Synonyms: folate binding; vitamin B9 binding; vitamin M binding
Parent terms: is a vitamin binding; is a carboxylic acid binding; is a modified amino acid binding; is a heterocyclic compound binding
Aspect: molecular function
Evidence codes: IEA electronic annotation; ISS sequence or structural similarity

Genes annotated directly (3):
- FTCD (formimidoyltransferase cyclodeaminase): enables, IEA
- FTCDNL1 (formiminotransferase cyclodeaminase N-terminal like): enables, IEA
- FOLR1 (folate receptor alpha): enables, ISS
